Organism: Homo sapiens
Source: Rat Genome Database disease ontology annotations
Evidence codes: IAGP association of genotype and phenotype

Genes annotated directly (1):
- CHMP1A (charged multivesicular body protein 1A): IAGP from ClinVar; IAGP from OMIM; IAGP from ClinVar PMID:18414213; 3 more

Disease: pontocerebellar hypoplasia type 8
A pontocerebellar hypoplasia that is characterized by delayed psychomotor development, chorea, hypotonia, spasticity and visual defects, has material basis in autosomal recessive inheritance of mutation in the CHMP1A gene.
Identifier: DOID:0060277
Synonyms: CHMP1A-RELATED CONDITION; PCH8
Parent terms: is a pontocerebellar hypoplasia
